Organism: Homo sapiens
Source: Harmonizome dataset DISEASES Text-mining Gene-Disease Association Evidence Scores
Set type: disease
Association: gene-disease associations from automated text-mining of biomedical literature
Measurement: association by text-mining

Genes (122):
- TNFRSF13B (TNF receptor superfamily member 13B)
- CD79A (CD79a molecule)
- CD27 (CD27 molecule)
- CD40LG (CD40 ligand)
- CD19 (CD19 molecule)
- BTK (Bruton tyrosine kinase)
- CD4 (CD4 molecule)
- CAMLG (calcium modulating ligand)
- SH2D1A (SH2 domain containing 1A)
- TNFRSF13C (TNF receptor superfamily member 13C)
- CD40 (CD40 molecule)
- MSH5 (mutS homolog 5)
- AICDA (activation induced cytidine deaminase)
- TNFSF13B (TNF superfamily member 13b)
- TLR9 (toll like receptor 9)
- CD38 (CD38 molecule)
- B3GAT1 (beta-1,3-glucuronyltransferase 1)
- IL2 (interleukin 2)
- CD81 (CD81 molecule)
- ORC4 (origin recognition complex subunit 4)
- IL21 (interleukin 21)
- CD69 (CD69 molecule)
- NFATC2IP (nuclear factor of activated T cells 2 interacting protein)
- TMPO (thymopoietin)
- CCR7 (C-C motif chemokine receptor 7)
- CACNA1B (calcium voltage-gated channel subunit alpha1 B)
- C4A (complement C4A (Chido/Rodgers blood group))
- CD180 (CD180 molecule)
- VAV1 (vav guanine nucleotide exchange factor 1)
- CD70 (CD70 molecule)
- TNF (tumor necrosis factor)
- CD86 (CD86 molecule)
- UNG (uracil DNA glycosylase)
- HLA-DQB3 (major histocompatibility complex, class II, DQ beta 3)
- ICOSLG (inducible T cell costimulator ligand)
- BLNK (B cell linker)
- PLCG2 (phospholipase C gamma 2)
- HLA-DRB1 (major histocompatibility complex, class II, DR beta 1)
- FOXP3 (forkhead box P3)
- IGHV3-9 (immunoglobulin heavy variable 3-9)
- CD58 (CD58 molecule)
- IL21R (interleukin 21 receptor)
- IL4 (interleukin 4)
- ADA2 (adenosine deaminase 2)
- FCGRT (Fc gamma receptor and transporter)
- PTPRC (protein tyrosine phosphatase receptor type C)
- SWAP70 (switching B cell complex subunit SWAP70)
- BCR (BCR activator of RhoGEF and GTPase)
- ATRN (attractin)
- IL7R (interleukin 7 receptor)
- HLA-DQB1 (major histocompatibility complex, class II, DQ beta 1)
- TNFSF13 (TNF superfamily member 13)
- SBDS (SBDS ribosome maturation factor)
- FCRL4 (Fc receptor like 4)
- HLA-DRB5 (major histocompatibility complex, class II, DR beta 5)
- HLA-C (major histocompatibility complex, class I, C)
- CD24 (CD24 molecule)
- LCK (LCK proto-oncogene, Src family tyrosine kinase)
- NT5E (5'-nucleotidase ecto)
- MST1R (macrophage stimulating 1 receptor)
- CD84 (CD84 molecule)
- XCL1 (X-C motif chemokine ligand 1)
- TRAF3IP2 (TRAF3 interacting protein 2)
- CTLA4 (cytotoxic T-lymphocyte associated protein 4)
- STXBP2 (syntaxin binding protein 2)
- TNFRSF9 (TNF receptor superfamily member 9)
- KRTAP1-1 (keratin associated protein 1-1)
- KRTAP1-3 (keratin associated protein 1-3)
- AIRE (autoimmune regulator)
- CYP21A2 (cytochrome P450 family 21 subfamily A member 2)
- CD247 (CD247 molecule)
- ICOS (inducible T cell costimulator)
- TOX (thymocyte selection associated high mobility group box)
- IL17RA (interleukin 17 receptor A)
- HLA-A (major histocompatibility complex, class I, A)
- DAP (death associated protein)
- TLR7 (toll like receptor 7)
- TNFSF12 (TNF superfamily member 12)
- TNFRSF18 (TNF receptor superfamily member 18)
- AHRR (aryl hydrocarbon receptor repressor)
- PPT2 (palmitoyl-protein thioesterase 2)
- BCL6 (BCL6 transcription repressor)
- RGS1 (regulator of G protein signaling 1)
- HLA-DQA1 (major histocompatibility complex, class II, DQ alpha 1)
- PRKCD (protein kinase C delta)
- P4HTM (prolyl 4-hydroxylase, transmembrane)
- CARD11 (caspase recruitment domain family member 11)
- BHLHE40 (basic helix-loop-helix family member e40)
- CXCR5 (C-X-C motif chemokine receptor 5)
- KRT84 (keratin 84)
- TLR5 (toll like receptor 5)
- IFNA1 (interferon alpha 1)
- NFKB2 (nuclear factor kappa B subunit 2)
- ENTPD1 (ectonucleoside triphosphate diphosphohydrolase 1)
- LTA (lymphotoxin alpha)
- NCAM1 (neural cell adhesion molecule 1)
- PRF1 (perforin 1)
- POU2AF1 (POU class 2 homeobox associating factor 1)
- HLA-B (major histocompatibility complex, class I, B)
- SELL (selectin L)
- NLRP12 (NLR family pyrin domain containing 12)
- CD80 (CD80 molecule)
- ATP2A1 (ATPase sarcoplasmic/endoplasmic reticulum Ca2+ transporting 1)
- DOCK8 (dedicator of cytokinesis 8)
- CARD9 (caspase recruitment domain family member 9)
- TLR2 (toll like receptor 2)
- CD248 (CD248 molecule)
- IL2RA (interleukin 2 receptor subunit alpha)
- HLA-DRB4 (major histocompatibility complex, class II, DR beta 4)
- IL10 (interleukin 10)
- CD1D (CD1d molecule)
- IKBKG (inhibitor of nuclear factor kappa B kinase regulatory subunit gamma)
- GZMB (granzyme B)
- PAX5 (paired box 5)
- OPRL1 (opioid related nociceptin receptor 1)
- CCR5 (C-C motif chemokine receptor 5)
- HLA-E (major histocompatibility complex, class I, E)
- JAK3 (Janus kinase 3)
- RAD52 (RAD52 DNA repair protein)
- ITK (IL2 inducible T cell kinase)
- PNP (purine nucleoside phosphorylase)
- CLU (clusterin)

Gene list: common variable immunodeficiency
A hypogammaglobulinemia that is results in insufficient production of antibodies needed to respond to exposure of pathogens and is characterized by low Ig levels with phenotypically normal B cells that can proliferate but do not develop into Ig-producing cells. Patients with common variable immunodeficiency have marked reduction in serum levels of both immunoglobulin G (IgG) and immunoglobulin A (IgA); about half of these patients also have reduced immunoglobulin M (IgM). (Human Disease Ontology, DOID_12177)
